Organism: Homo sapiens
Source: miEAA, GO Annotations indirect mature

microRNAs (603):
hsa-miR-548d-3p, hsa-miR-215-5p, hsa-miR-486-5p, hsa-miR-181b-5p, hsa-miR-4691-3p, hsa-miR-181a-5p, hsa-miR-4457, hsa-miR-16-1-3p, hsa-miR-4667-3p, hsa-miR-4508, hsa-miR-182-5p, hsa-miR-4728-5p, hsa-miR-595, hsa-miR-22-5p, hsa-miR-19b-1-5p, hsa-miR-34a-3p, hsa-miR-4707-5p, hsa-miR-1245b-3p, hsa-miR-6865-3p, hsa-miR-340-3p, hsa-miR-200b-3p, hsa-miR-938, hsa-miR-6809-3p, hsa-miR-6134, hsa-miR-6733-5p,
hsa-miR-4287, hsa-miR-106b-5p, hsa-miR-519d-3p, hsa-miR-3616-5p, hsa-miR-3613-3p, hsa-miR-4645-5p, hsa-miR-5186, hsa-miR-7106-5p, hsa-miR-1295b-5p, hsa-miR-342-3p, hsa-miR-513b-3p, hsa-miR-1285-3p, hsa-miR-552-3p, hsa-miR-4428, hsa-miR-548ah-3p, hsa-miR-6888-5p, hsa-miR-3182, hsa-miR-466, hsa-miR-8080, hsa-miR-532-3p, hsa-miR-130a-5p, hsa-miR-1250-3p, hsa-miR-4753-3p, hsa-miR-24-2-5p, hsa-miR-7107-5p,
hsa-miR-6829-3p, hsa-miR-1247-3p, hsa-miR-6787-3p, hsa-miR-548ac, hsa-miR-135b-5p, hsa-miR-939-3p, hsa-miR-335-5p, hsa-miR-106a-5p, hsa-miR-128-3p, hsa-miR-153-3p, hsa-miR-6084, hsa-miR-671-5p, hsa-miR-525-3p, hsa-miR-4653-3p, hsa-miR-7-5p, hsa-miR-195-5p, hsa-miR-1227-3p, hsa-miR-2116-5p, hsa-miR-1249-5p, hsa-miR-4779, hsa-miR-4669, hsa-miR-202-5p, hsa-miR-6749-3p, hsa-miR-8072, hsa-miR-7157-5p,
hsa-miR-3622b-3p, hsa-miR-27a-5p, hsa-miR-588, hsa-miR-7977, hsa-miR-640, hsa-miR-4433a-5p, hsa-miR-1303, hsa-miR-1228-3p, hsa-miR-6878-5p, hsa-miR-6860, hsa-miR-5001-5p, hsa-miR-18a-5p, hsa-miR-378a-5p, hsa-miR-656-3p, hsa-miR-6779-5p, hsa-miR-4721, hsa-miR-3612, hsa-miR-6886-3p, hsa-miR-554, hsa-miR-4436a, hsa-miR-139-5p, hsa-miR-4776-3p, hsa-miR-6733-3p, hsa-miR-6828-5p, hsa-miR-6797-5p,
hsa-miR-5702, hsa-miR-924, hsa-miR-6888-3p, hsa-miR-769-3p, hsa-miR-875-3p, hsa-miR-6799-3p, hsa-let-7a-5p, hsa-miR-1238-3p, hsa-miR-6765-5p, hsa-miR-135a-5p, hsa-miR-34c-5p, hsa-miR-3660, hsa-miR-3155a, hsa-miR-6504-3p, hsa-miR-5000-3p, hsa-miR-15b-5p, hsa-miR-4685-5p, hsa-let-7b-5p, hsa-miR-376c-3p, hsa-miR-19a-5p, hsa-miR-33b-5p, hsa-miR-181d-5p, hsa-miR-145-5p, hsa-let-7e-5p, hsa-miR-3173-5p,
hsa-miR-6836-3p, hsa-miR-1183, hsa-miR-4793-5p, hsa-miR-6727-3p, hsa-miR-6738-3p, hsa-miR-892c-5p, hsa-miR-3185, hsa-miR-7158-3p, hsa-miR-6779-3p, hsa-miR-548j-3p, hsa-miR-6736-3p, hsa-miR-4680-5p, hsa-miR-4492, hsa-miR-1234-3p, hsa-miR-4539, hsa-miR-20b-3p, hsa-miR-2115-5p, hsa-miR-125a-3p, hsa-miR-708-5p, hsa-miR-7156-5p, hsa-miR-496, hsa-miR-4659b-5p, hsa-miR-373-5p, hsa-miR-4325, hsa-miR-24-3p,
hsa-miR-4804-5p, hsa-miR-6845-3p, hsa-miR-4522, hsa-miR-149-5p, hsa-miR-4299, hsa-miR-4273, hsa-miR-1825, hsa-miR-30c-2-3p, hsa-miR-548x-3p, hsa-miR-32-5p, hsa-miR-376b-3p, hsa-miR-214-3p, hsa-miR-6783-5p, hsa-miR-3155b, hsa-miR-3157-5p, hsa-miR-4677-5p, hsa-miR-6788-5p, hsa-miR-6791-5p, hsa-miR-6502-3p, hsa-miR-4504, hsa-miR-126-5p, hsa-miR-503-3p, hsa-miR-28-3p, hsa-miR-6791-3p, hsa-miR-6875-3p,
hsa-miR-20a-5p, hsa-miR-6771-5p, hsa-miR-3689c, hsa-miR-143-3p, hsa-miR-185-5p, hsa-miR-4793-3p, hsa-miR-4482-3p, hsa-miR-4330, hsa-miR-3925-3p, hsa-miR-6790-3p, hsa-miR-6513-5p, hsa-miR-4511, hsa-miR-6739-3p, hsa-miR-1291, hsa-miR-6739-5p, hsa-miR-8086, hsa-miR-4310, hsa-miR-6730-3p, hsa-miR-206, hsa-miR-218-5p, hsa-miR-6804-3p, hsa-miR-4290, hsa-miR-6894-3p, hsa-miR-1180-5p, hsa-miR-3183,
hsa-miR-4518, hsa-miR-19b-2-5p, hsa-miR-200c-3p, hsa-miR-10a-3p, hsa-miR-3682-5p, hsa-miR-8070, hsa-miR-571, hsa-miR-5047, hsa-miR-4464, hsa-miR-3074-5p, hsa-miR-130b-5p, hsa-miR-4691-5p, hsa-miR-124-3p, hsa-miR-4672, hsa-miR-548z, hsa-miR-449a, hsa-miR-16-5p, hsa-miR-6846-3p, hsa-miR-1208, hsa-miR-548s, hsa-miR-6837-5p, hsa-miR-20b-5p, hsa-miR-499a-5p, hsa-miR-200a-3p, hsa-miR-514b-5p,
hsa-miR-17-5p, hsa-miR-6511a-5p, hsa-miR-301a-5p, hsa-miR-744-5p, hsa-miR-6883-5p, hsa-miR-3130-3p, hsa-miR-3187-5p, hsa-miR-620, hsa-miR-4795-3p, hsa-miR-4445-5p, hsa-miR-148a-5p, hsa-miR-4690-3p, hsa-miR-627-5p, hsa-miR-6748-3p, hsa-miR-659-3p, hsa-miR-6764-5p, hsa-miR-548aj-3p, hsa-miR-362-3p, hsa-miR-338-3p, hsa-miR-1908-5p, hsa-miR-1270, hsa-miR-3664-3p, hsa-miR-499a-3p, hsa-miR-3133, hsa-miR-526b-3p,
hsa-miR-125b-2-3p, hsa-miR-4512, hsa-miR-3120-5p, hsa-miR-4772-3p, hsa-miR-4705, hsa-miR-514a-3p, hsa-miR-663a, hsa-miR-129-5p, hsa-miR-484, hsa-miR-8085, hsa-miR-340-5p, hsa-miR-6821-3p, hsa-miR-760, hsa-miR-4722-3p, hsa-miR-9500, hsa-miR-140-3p, hsa-miR-4309, hsa-miR-7106-3p, hsa-miR-6089, hsa-miR-3689a-3p, hsa-miR-1284, hsa-miR-5590-5p, hsa-miR-1260b, hsa-miR-7706, hsa-miR-3616-3p,
hsa-miR-92a-3p, hsa-miR-769-5p, hsa-miR-6785-5p, hsa-miR-185-3p, hsa-miR-603, hsa-miR-125b-5p, hsa-miR-612, hsa-miR-4668-5p, hsa-miR-3158-5p, hsa-miR-670-3p, hsa-miR-4700-3p, hsa-miR-92b-3p, hsa-miR-1265, hsa-miR-513b-5p, hsa-miR-34b-5p, hsa-miR-4256, hsa-miR-4783-5p, hsa-miR-98-5p, hsa-miR-4468, hsa-miR-4531, hsa-miR-455-5p, hsa-miR-6763-3p, hsa-miR-4789-5p, hsa-miR-6799-5p, hsa-miR-3178,
hsa-miR-942-5p, hsa-miR-34a-5p, hsa-miR-503-5p, hsa-miR-526b-5p, hsa-miR-4493, hsa-miR-8071, hsa-miR-146a-3p, hsa-miR-597-3p, hsa-miR-4272, hsa-miR-525-5p, hsa-miR-6077, hsa-miR-4308, hsa-miR-3194-3p, hsa-miR-6792-3p, hsa-miR-21-5p, hsa-miR-450a-1-3p, hsa-miR-148a-3p, hsa-miR-302d-5p, hsa-miR-5692a, hsa-miR-3913-5p, hsa-miR-30e-3p, hsa-miR-149-3p, hsa-miR-223-3p, hsa-miR-431-5p, hsa-miR-302b-5p,
hsa-miR-3941, hsa-miR-758-3p, hsa-miR-4529-5p, hsa-miR-1304-3p, hsa-miR-7114-3p, hsa-miR-1228-5p, hsa-miR-616-5p, hsa-miR-4435, hsa-miR-6871-3p, hsa-miR-6752-3p, hsa-miR-515-5p, hsa-miR-4292, hsa-miR-30b-5p, hsa-miR-6775-3p, hsa-miR-4501, hsa-miR-6499-5p, hsa-miR-29b-3p, hsa-miR-3692-3p, hsa-miR-4252, hsa-miR-23a-3p, hsa-miR-4685-3p, hsa-miR-6840-3p, hsa-miR-4526, hsa-miR-3937, hsa-miR-5571-5p,
hsa-miR-548am-3p, hsa-miR-186-5p, hsa-miR-129-2-3p, hsa-miR-345-5p, hsa-miR-765, hsa-miR-6769b-3p, hsa-miR-455-3p, hsa-miR-498-5p, hsa-miR-1266-5p, hsa-miR-6731-5p, hsa-miR-376a-3p, hsa-miR-18a-3p, hsa-miR-561-5p, hsa-miR-1226-3p, hsa-miR-214-5p, hsa-miR-125a-5p, hsa-miR-451b, hsa-miR-6892-3p, hsa-miR-6126, hsa-miR-9-5p, hsa-miR-29a-3p, hsa-miR-500a-3p, hsa-miR-371a-5p, hsa-miR-93-5p, hsa-miR-650,
hsa-miR-425-3p, hsa-miR-1827, hsa-miR-96-5p, hsa-miR-3122, hsa-miR-4736, hsa-miR-5685, hsa-miR-1910-3p, hsa-miR-101-3p, hsa-miR-548aq-3p, hsa-miR-29c-3p, hsa-miR-6719-3p, hsa-miR-573, hsa-miR-5088-3p, hsa-miR-1224-3p, hsa-miR-3657, hsa-miR-129-1-3p, hsa-miR-7110-3p, hsa-miR-190b-5p, hsa-miR-6864-5p, hsa-miR-4755-3p, hsa-miR-30b-3p, hsa-miR-33a-5p, hsa-miR-5089-3p, hsa-miR-182-3p, hsa-miR-497-5p,
hsa-miR-371b-5p, hsa-miR-4432, hsa-miR-6785-3p, hsa-miR-4485-5p, hsa-miR-1251-3p, hsa-miR-6873-5p, hsa-let-7i-5p, hsa-miR-3152-3p, hsa-miR-4683, hsa-miR-1281, hsa-miR-4315, hsa-miR-4635, hsa-miR-202-3p, hsa-miR-582-5p, hsa-miR-30d-3p, hsa-miR-3153, hsa-miR-378j, hsa-miR-4713-5p, hsa-miR-647, hsa-miR-1273h-5p, hsa-miR-6743-3p, hsa-miR-136-5p, hsa-miR-485-5p, hsa-miR-374c-3p, hsa-miR-4723-3p,
hsa-miR-3192-5p, hsa-miR-4727-5p, hsa-miR-6729-3p, hsa-miR-3613-5p, hsa-miR-4498, hsa-miR-199a-5p, hsa-miR-211-5p, hsa-miR-216b-3p, hsa-miR-6884-5p, hsa-miR-4670-3p, hsa-miR-204-5p, hsa-miR-193b-3p, hsa-miR-1226-5p, hsa-miR-6512-3p, hsa-miR-3622a-3p, hsa-miR-766-3p, hsa-miR-520a-5p, hsa-miR-367-3p, hsa-miR-3913-3p, hsa-miR-4717-3p, hsa-miR-4767, hsa-miR-519e-5p, hsa-miR-203b-3p, hsa-miR-378g, hsa-miR-6778-5p,
hsa-miR-3912-5p, hsa-miR-4733-3p, hsa-miR-423-5p, hsa-miR-548h-3p, hsa-miR-34b-3p, hsa-miR-5681b, hsa-miR-6842-3p, hsa-miR-5001-3p, hsa-miR-6510-3p, hsa-miR-6814-5p, hsa-miR-199b-5p, hsa-miR-7111-3p, hsa-miR-3135a, hsa-miR-6720-5p, hsa-miR-489-3p, hsa-miR-372-5p, hsa-miR-3689b-3p, hsa-miR-5189-5p, hsa-miR-3197, hsa-miR-25-3p, hsa-miR-4659b-3p, hsa-miR-3960, hsa-miR-6778-3p, hsa-miR-3665, hsa-miR-605-3p,
hsa-miR-329-3p, hsa-miR-764, hsa-miR-6890-3p, hsa-miR-3187-3p, hsa-miR-210-3p, hsa-miR-152-5p, hsa-miR-320a-3p, hsa-miR-4320, hsa-miR-3127-5p, hsa-miR-4670-5p, hsa-miR-508-5p, hsa-miR-7703, hsa-miR-30c-1-3p, hsa-miR-375-3p, hsa-miR-494-3p, hsa-miR-4802-3p, hsa-miR-6827-3p, hsa-miR-6499-3p, hsa-miR-500b-3p, hsa-miR-636, hsa-miR-6511b-3p, hsa-miR-1299, hsa-miR-383-3p, hsa-miR-4436b-5p, hsa-miR-3664-5p,
hsa-miR-6070, hsa-miR-1912-3p, hsa-miR-429, hsa-miR-1915-3p, hsa-miR-6787-5p, hsa-miR-548bb-3p, hsa-miR-6856-3p, hsa-miR-3934-5p, hsa-miR-887-5p, hsa-miR-7160-5p, hsa-miR-449b-5p, hsa-miR-6079, hsa-miR-6511a-3p, hsa-miR-4659a-3p, hsa-miR-3670, hsa-miR-17-3p, hsa-miR-203a-5p, hsa-miR-6760-3p, hsa-miR-451a, hsa-miR-4733-5p, hsa-miR-126-3p, hsa-miR-4726-3p, hsa-miR-205-5p, hsa-miR-6832-3p, hsa-miR-374b-5p,
hsa-miR-6849-3p, hsa-miR-26b-5p, hsa-miR-448, hsa-miR-661, hsa-miR-1237-3p, hsa-miR-3065-3p, hsa-miR-6758-3p, hsa-miR-6780a-5p, hsa-miR-3198, hsa-miR-22-3p, hsa-miR-2116-3p, hsa-miR-4701-5p, hsa-miR-4738-3p, hsa-miR-630, hsa-miR-6839-5p, hsa-miR-7150, hsa-miR-524-3p, hsa-miR-4634, hsa-miR-324-3p, hsa-miR-6747-3p, hsa-miR-762, hsa-miR-196a-3p, hsa-miR-6789-3p, hsa-miR-1233-5p, hsa-miR-8485,
hsa-miR-4653-5p, hsa-miR-7975, hsa-miR-3921, hsa-miR-23b-3p, hsa-miR-5586-3p, hsa-miR-192-5p, hsa-miR-181c-5p, hsa-miR-4267, hsa-miR-150-5p, hsa-miR-3667-3p, hsa-miR-103a-3p, hsa-miR-5587-3p, hsa-miR-1913, hsa-miR-365a-3p, hsa-miR-6895-3p, hsa-miR-196b-5p, hsa-miR-15a-5p, hsa-miR-218-1-3p, hsa-miR-26a-1-3p, hsa-miR-301b-5p, hsa-miR-548ae-3p, hsa-miR-203a-3p, hsa-miR-6840-5p, hsa-miR-6798-5p, hsa-miR-7113-5p,
hsa-miR-138-2-3p, hsa-miR-542-3p, hsa-miR-224-5p, hsa-miR-4537, hsa-miR-155-5p, hsa-miR-23c, hsa-miR-4673, hsa-miR-1301-3p, hsa-miR-363-3p, hsa-miR-4748, hsa-miR-15a-3p, hsa-miR-30a-3p, hsa-miR-514b-3p, hsa-miR-6741-3p, hsa-miR-3675-3p, hsa-miR-6768-5p, hsa-let-7c-5p, hsa-miR-6128, hsa-miR-7844-5p, hsa-miR-190a-3p, hsa-miR-6078, hsa-miR-146a-5p, hsa-miR-2117, hsa-miR-4665-3p, hsa-miR-184,
hsa-miR-4659a-5p, hsa-miR-6784-5p, hsa-miR-1203

microRNA set: positive regulation of B cell proliferation (GO:0030890)
